Relations of Homo sapiens IRF6 in MSigDB transcription factor motif sets, through Pathway Commons

IRF6 has its expression controlled by TCF3; ZEB1.